Organism: Danio rerio
Source: Alliance of Genome Resources curated wild-type expression
Aspect: zebrafish anatomy

Genes expressed here (52):
- ankef1a (ankyrin repeat and EF-hand domain containing 1a): (Adult, RT-PCR) PMID:31520739
- utp4 (UTP4 small subunit processome component): (Larval:Protruding-mouth, RNA in situ) PMID:24147052
- acmsd (aminocarboxymuconate semialdehyde decarboxylase): (Adult, RT-PCR) PMID:40346140
- st3gal2 (ST3 beta-galactoside alpha-2,3-sialyltransferase 2): (Adult, RT-PCR) PMID:25534026
- asgr1a (asialoglycoprotein receptor 1a): (Adult, RT-PCR) PMID:31689552
- cep55l (centrosomal protein 55 like): (Adult, RT-PCR) PMID:39621022
- wwtr1 (WW domain containing transcription regulator 1): (Larval:Days 7-13, immunohistochemistry) PMID:32439761; (Larval:Protruding-mouth, immunohistochemistry) PMID:32439761
- krt18a.1 (keratin 18a, tandem duplicate 1): (Larval:Day 5, RNA in situ) PMID:24394404
- jak3 (Janus kinase 3 (a protein tyrosine kinase, leukocyte)): (Adult, RT-PCR) PMID:36291730
- st3gal4 (ST3 beta-galactoside alpha-2,3-sialyltransferase 4): (Adult, RT-PCR) PMID:25534026
- hhex (hematopoietically expressed homeobox): (Larval:Protruding-mouth, RNA in situ) PMID:31697936
- st3gal5 (ST3 beta-galactoside alpha-2,3-sialyltransferase 5): (Adult, RT-PCR) PMID:25534026
- rbp1.1 (retinol binding protein 1, cellular, tandem duplicate 1): (Larval:Day 5, RNA in situ) PMID:15509725
- gpr132b (G protein-coupled receptor 132b): (Adult, RT-PCR) PMID:26614909
- st3gal1 (ST3 beta-galactoside alpha-2,3-sialyltransferase 1): (Adult, RT-PCR) PMID:25534026
- enpp2l (ectonucleotide pyrophosphatase/phosphodiesterase 2-like): (Adult, RT-PCR) PMID:30629186
- socs4 (suppressor of cytokine signaling 4): (Adult, RT-PCR) PMID:35204004
- socs9 (suppressor of cytokine signaling 9): (Adult, RT-PCR) PMID:39334830
- fabp10a (fatty acid binding protein 10a, liver basic): (Adult, RT-PCR) PMID:39621022
- ahr2 (aryl hydrocarbon receptor 2): (Larval:Day 5, RNA in situ) PMID:12151636
- smad4a (SMAD family member 4a): (Adult, RT-PCR) PMID:27477184
- st3gal3b (ST3 beta-galactoside alpha-2,3-sialyltransferase 3b): (Adult, RT-PCR) PMID:25534026
- ankef1b (ankyrin repeat and EF-hand domain containing 1b): (Adult, RT-PCR) PMID:31520739
- vps51 (VPS51 subunit of GARP complex): (Adult, RT-PCR) PMID:16581006
- gapdh (glyceraldehyde-3-phosphate dehydrogenase): (Adult, RT-PCR) PMID:39621022
- myb (MYB proto-oncogene, transcription factor): (Adult, RT-PCR) PMID:39621022
- gpr132a (G protein-coupled receptor 132a): (Adult, RT-PCR) PMID:26614909
- sox9b (SRY-box transcription factor 9b): (Larval:Protruding-mouth, RNA in situ) PMID:22537488
- pde9aa (phosphodiesterase 9aa): (Adult, RT-PCR) PMID:32826058
- enpp2 (ectonucleotide pyrophosphatase/phosphodiesterase 2): (Adult, RT-PCR) PMID:30629186
- esrp1 (epithelial splicing regulatory protein 1): (Adult, RT-PCR) PMID:39621022
- ltbp1 (latent transforming growth factor beta binding protein 1): (Larval:Protruding-mouth, RNA in situ) PMID:35320333
- pde9ac (phosphodiesterase 9ac): (Adult, RT-PCR) PMID:32826058
- ar (androgen receptor): (Adult, RT-PCR) PMID:18590525
- prkg1b (protein kinase cGMP-dependent 1b): (Adult, RT-PCR) PMID:30269816
- mir194a (microRNA 194a): (Larval:Day 5, RNA in situ) PMID:15919954
- il2rga (interleukin 2 receptor subunit gamma a): (Adult, RT-PCR) PMID:26590317
- mir215: (Larval:Day 5, RNA in situ) PMID:15919954
- gjb8 (gap junction protein beta 8): (Juvenile:Days 45-89, RT-PCR) PMID:24811980
- st3gal7 (ST3 beta-galactoside alpha-2,3-sialyltransferase 7): (Adult, RT-PCR) PMID:25534026
- sema4d (sema domain, immunoglobulin domain (Ig), transmembrane domain (TM) and short cytoplasmic domain, (semaphorin) 4D): (Adult, RT-PCR) PMID:23466355
- anxa4 (annexin A4): (Larval:Protruding-mouth, RNA in situ) PMID:25176043; (Larval:Day 5, immunohistochemistry) PMID:32439761; 4 more
- il2rgb (interleukin 2 receptor subunit gamma b): (Adult, RT-PCR) PMID:26590317
- slc5a8l (solute carrier family 5 member 8, like): (Larval:Day 5, RNA in situ) PMID:17255103
- sox9a (SRY-box transcription factor 9a): (Adult, RT-PCR) PMID:18590525
- slc5a12 (solute carrier family 5 member 12): (Larval:Day 5, RNA in situ) PMID:17255103
- sox17 (SRY-box transcription factor 17): (Hatching:Long-pec, RNA in situ) PMID:22719264; (Larval:Protruding-mouth, RNA in situ) PMID:22719264
- nek2 (NIMA-related kinase 2): (Adult, RT-PCR) PMID:39621022
- prkg3 (protein kinase cGMP-dependent 3): (Adult, RT-PCR) PMID:30269816
- onecut1 (one cut homeobox 1): (Larval:Day 5, RNA in situ) PMID:15385156
- st3gal1l2 (ST3 beta-galactoside alpha-2,3-sialyltransferase 1, like 2): (Adult, RT-PCR) PMID:25534026
- gjb1a (gap junction protein beta 1a): (Juvenile:Days 45-89, RT-PCR) PMID:24811980

Structure: gall bladder
The compound organ that stores bile.
Identifier: ZFA:0000208
Parent terms: is a compound organ; part of liver and biliary system; part of digestive system; part of pleuroperitoneal region
